Regulator: GTF3A (general transcription factor IIIA)
Species: Homo sapiens
Database: RegNetwork

Targets (9):
STAT1 SCYL2 OPTN CHMP5 FUS ADM BAG3 GTF3C2 RAD51B
